extrinsic allergic alveolitis
Homo sapiens, Alliance of Genome Resources disease annotations

An interstitial lung disease involving inflammation of alveoli and smallest airways (bronchioles) of the lung caused by an allergic reaction to inhaled organic dusts containing microorganisms or proteins, and chemicals. Symptoms include chills, cough, fever, malaise, shortness of breath, loss of appetite and weight loss.

Identifier: DOID:841
Synonyms: extrinsic allergic alveolitides; hypersensitivity pneumonitides; hypersensitivity pneumonitis
Parent terms: is a respiratory allergy; is a interstitial lung disease
Child terms with annotated genes: bird fancier's lung (1); farmer's lung (1)
Evidence codes: IAGP association of genotype and phenotype; IDA direct assay; IEA electronic annotation; IEP expression pattern

Associated genes (17):
- VEGFA (vascular endothelial growth factor A): marker, IEP PMID:15764076
- IL13 (interleukin 13): implicated via orthology, IEA based on Il13 (Rno)
- TNF (tumor necrosis factor): implicated, IDA PMID:15653992
- CXCL9 (C-X-C motif chemokine ligand 9): marker, IEP PMID:15725351
- CCR3 (C-C motif chemokine receptor 3): marker, IEP PMID:19842835
- CYP2E1 (cytochrome P450 family 2 subfamily E member 1): marker, IEP PMID:20514434
- SFTPA1 (surfactant protein A1): marker, IEP PMID:10543276
- CXCL10 (C-X-C motif chemokine ligand 10): marker, IEP PMID:15725351
- CCL5 (C-C motif chemokine ligand 5): marker, IEP PMID:10384061
- TAP1 (transporter 1, ATP binding cassette subfamily B member): implicated, IAGP PMID:18342853
- TNFRSF1B (TNF receptor superfamily member 1B): marker, IEP PMID:15929959
- ACE (angiotensin I converting enzyme): marker, IEP PMID:19218674
- TNFRSF1A (TNF receptor superfamily member 1A): marker, IEP PMID:15929959
- TNC (tenascin C): marker, IEP PMID:9780295
- CXCR3 (C-X-C motif chemokine receptor 3): marker, IEP PMID:19842835
- IL1B (interleukin 1 beta): implicated via orthology, IEA based on Il1b (Rno) | marker, IEP PMID:19556641
- NOS2 (nitric oxide synthase 2): marker, IEP PMID:11789718

Further genes annotated to more specific terms (1):
- MUC1 (mucin 1, cell surface associated)
